Organism: Danio rerio
Source: Gene Ontology annotations
Aspect: biological process
Evidence codes: IMP mutant phenotype

Genes annotated directly (1):
- dpf3 (double PHD fingers 3): acts upstream of or within, IMP PMID:18765789

Further genes annotated to more specific terms (15):
- arhgef28a (Rho guanine nucleotide exchange factor 28a)
- blzf1 (basic leucine zipper nuclear factor 1)
- cemip2 (cell migration inducing hyaluronidase 2)
- fermt2 (FERM domain containing kindlin 2)
- gja3 (gap junction protein, alpha 3)
- klf2a (KLF transcription factor 2a)
- lrrc39 (leucine rich repeat containing 39)
- mstnb (myostatin b)
- mybpc3 (myosin binding protein C3)
- mylpfa (myosin light chain, phosphorylatable, fast skeletal muscle a)
- mylpfb (myosin light chain, phosphorylatable, fast skeletal muscle b)
- pals1a (protein associated with LIN7 1, MAGUK p55 family member a)
- rbfox2 (RNA binding fox-1 homolog 2)
- tcap (titin-cap (telethonin))
- ttn.1 (titin, tandem duplicate 1)

GO term: muscle organ morphogenesis
The process in which the anatomical structures of muscle are generated and organized.
Identifier: GO:0048644
Parent terms: is a animal organ morphogenesis; part of muscle organ development
Child terms with annotated genes: muscle tissue morphogenesis (16)
